# PD086243

Organism: Homo sapiens
Source: Probes & Drugs

Targets (4):
- ADAM17 (ADAM metallopeptidase domain 17): biochemical pActivity 8.22
- MMP3 (matrix metallopeptidase 3): biochemical pActivity 5.0
- MMP13 (matrix metallopeptidase 13): biochemical pActivity 4.4
- MMP17 (matrix metallopeptidase 17): biochemical pActivity 5.4
